Organism: Rattus norvegicus
Source: Gene Ontology annotations
Aspect: biological process
Evidence codes: ISO sequence orthology

Genes annotated directly (1):
- Bbs4 (Bardet-Biedl syndrome 4): acts upstream of or within, ISO

Further genes annotated to more specific terms (16):
- Map4 (microtubule-associated protein 4)
- Wrap73 (WD repeat containing, antisense to TP73)
- Cpap (centrosome assembly and centriole elongation protein)
- Dnm2 (dynamin 2)
- Tmem67 (transmembrane protein 67)
- Rp1 (RP1, axonemal microtubule associated)
- Hap1 (huntingtin-associated protein 1)
- Mak (male germ cell-associated kinase)
- Pqbp1 (polyglutamine binding protein 1)
- Cep135 (centrosomal protein 135)
- Htt (huntingtin)
- Septin7 (septin 7)
- Atmin (ATM interactor)
- Septin9 (septin 9)
- Ttbk2 (tau tubulin kinase 2)
- Dynll1 (dynein light chain LC8-type 1)

GO term: regulation of non-motile cilium assembly
Any process that modulates the frequency, rate or extent of non-motile cilium assembly.
Identifier: GO:1902855
Parent terms: is a regulation of cilium assembly
Regulates: regulates non-motile cilium assembly
Child terms with annotated genes: negative regulation of non-motile cilium assembly (3); positive regulation of non-motile cilium assembly (13)
